Category: Metabolism: creatine kinase
Species: Caenorhabditis elegans
Database: WormCat

Genes (6):
- F46H5.3 (putative arginine kinase F46H5.3)
- W10C8.5 (arginine kinase)
- argk-1 (arginine kinase)
- F32B5.1 (arginine kinase)
- F11G11.13 (arginine kinase)
- ZC434.8 (putative arginine kinase ZC434.8)
